cellular extravasation
Gallus gallus, Gene Ontology annotations

The migration of a leukocyte from the blood vessels into the surrounding tissue.

Identifier: GO:0045123
Synonyms: immune cell cellular extravasation; leucocyte cellular extravasation; leukocyte cellular extravasation; transendothelial leukocyte migration
Parent terms: is a leukocyte migration
Child terms with annotated genes: monocyte extravasation (1); leukocyte tethering or rolling (11); diapedesis (2); neutrophil extravasation (1); T cell extravasation (2)
Aspect: biological process
Evidence codes: IEA electronic annotation

Genes annotated directly (1):
- JAM2 (junctional adhesion molecule 2): involved in, IEA

Further genes annotated to more specific terms (14):
ITGB1, LOC107049666, A0A8V0X690, MADCAM1, FER, SELP, ITGA4, PODXL2, SELE, XG, GCNT1, PECAM1, ADD2, CD99
